# HS_90min_LPS vs ctrl_RAW264.7_macrophage (Mouse) [20222745]

Organism: Mus musculus (genes given as human orthologs)
Source: Harmonizome dataset SILAC Phosphoproteomics Signatures of Differentially Phosphorylated Proteins for Drugs
Set type: drug perturbation
Association: protein-drug associations by differential phosphorylation of protein following treatment of cells with drug
Measurement: protein phosphorylation by SILAC

Increased phosphorylation (104):
- RPLP2 (ribosomal protein lateral stalk subunit P2)
- TXLNA (taxilin alpha)
- SACK1G (scaffolding CK1 anchoring protein G)
- LRRK2 (leucine rich repeat kinase 2)
- DENND1A (DENN domain containing 1A)
- NUP188 (nucleoporin 188)
- SIK2 (salt inducible kinase 2)
- COG3 (component of oligomeric golgi complex 3)
- LARP1 (La ribonucleoprotein 1, translational regulator)
- CILK1 (ciliogenesis associated kinase 1)
- ARFGEF1 (ARF guanine nucleotide exchange factor 1)
- MAP3K1 (mitogen-activated protein kinase kinase kinase 1)
- BCKDHA (branched chain keto acid dehydrogenase E1 subunit alpha)
- PKN1 (protein kinase N1)
- RPS6KA5 (ribosomal protein S6 kinase A5)
- ULK3 (unc-51 like kinase 3)
- GSK3A (glycogen synthase kinase 3 alpha)
- CDK10 (cyclin dependent kinase 10)
- PML (PML nuclear body scaffold)
- PAK4 (p21 (RAC1) activated kinase 4)
- MLLT1 (MLLT1 super elongation complex subunit)
- TBK1 (TANK binding kinase 1)
- CLDN11 (claudin 11)
- EDC4 (enhancer of mRNA decapping 4)
- RIPK2 (receptor interacting serine/threonine kinase 2)
- CETN2 (centrin 2)
- RPTOR (regulatory associated protein of MTOR complex 1)
- STX4 (syntaxin 4)
- LPXN (leupaxin)
- KIF18B (kinesin family member 18B)
- TTK (TTK protein kinase)
- CLK1 (CDC like kinase 1)
- SLC16A1 (solute carrier family 16 member 1)
- PRKD3 (protein kinase D3)
- MELK (maternal embryonic leucine zipper kinase)
- PRKACB (protein kinase cAMP-activated catalytic subunit beta)
- PIK3C2A (phosphatidylinositol-4-phosphate 3-kinase catalytic subunit type 2 alpha)
- AZI2 (5-azacytidine induced 2)
- TANK (TRAF family member associated NFKB activator)
- IKBKE (inhibitor of nuclear factor kappa B kinase subunit epsilon)
- PTK2B (protein tyrosine kinase 2 beta)
- PRKCD (protein kinase C delta)
- XPO4 (exportin 4)
- CDK17 (cyclin dependent kinase 17)
- MID1IP1 (MID1 interacting protein 1)
- TEC (tec protein tyrosine kinase)
- ABL2 (ABL proto-oncogene 2, non-receptor tyrosine kinase)
- TNIP2 (TNFAIP3 interacting protein 2)
- TNS3 (tensin 3)
- NEK9 (NIMA related kinase 9)
- MAP3K20 (mitogen-activated protein kinase kinase kinase 20)
- C2CD5 (C2 calcium dependent domain containing 5)
- PHKB (phosphorylase kinase regulatory subunit beta)
- CDK18 (cyclin dependent kinase 18)
- PIP5K1B (phosphatidylinositol-4-phosphate 5-kinase type 1 beta)
- CCNT1 (cyclin T1)
- PRKCH (protein kinase C eta)
- RPS6KA1 (ribosomal protein S6 kinase A1)
- CLK2 (CDC like kinase 2)
- RAB6A (RAB6A, member RAS oncogene family)
- PRKCE (protein kinase C epsilon)
- GYS1 (glycogen synthase 1)
- FER (FER tyrosine kinase)
- RPS6KA4 (ribosomal protein S6 kinase A4)
- NUP93 (nucleoporin 93)
- VPS50 (VPS50 subunit of EARP/GARPII complex)
- CDK2 (cyclin dependent kinase 2)
- SRP72 (signal recognition particle 72)
- CAMK2G (calcium/calmodulin dependent protein kinase II gamma)
- TRRAP (transformation/transcription domain associated protein)
- SNAPIN (SNAP associated protein)
- PRKACA (protein kinase cAMP-activated catalytic subunit alpha)
- EPS15L1 (epidermal growth factor receptor pathway substrate 15 like 1)
- ATXN2L (ataxin 2 like)
- FGR (FGR proto-oncogene, Src family tyrosine kinase)
- MAP4K1 (mitogen-activated protein kinase kinase kinase kinase 1)
- PARVB (parvin beta)
- NUF2 (NUF2 component of NDC80 kinetochore complex)
- MARK2 (microtubule affinity regulating kinase 2)
- MIEF1 (mitochondrial elongation factor 1)
- PGRMC2 (progesterone receptor membrane component 2)
- MARK3 (microtubule affinity regulating kinase 3)
- MAP3K2 (mitogen-activated protein kinase kinase kinase 2)
- FES (FES proto-oncogene, tyrosine kinase)
- NEK1 (NIMA related kinase 1)
- SSR3 (signal sequence receptor subunit 3)
- CDK16 (cyclin dependent kinase 16)
- BTK (Bruton tyrosine kinase)
- TRAM1 (translocation associated membrane protein 1)
- MAP3K3 (mitogen-activated protein kinase kinase kinase 3)
- VPS51 (VPS51 subunit of GARP complex)
- APOBEC1 (apolipoprotein B mRNA editing enzyme catalytic subunit 1)
- GAK (cyclin G associated kinase)
- MAP3K11 (mitogen-activated protein kinase kinase kinase 11)
- ABCF1 (ATP binding cassette subfamily F member 1)
- GEMIN4 (gem nuclear organelle associated protein 4)
- CDK9 (cyclin dependent kinase 9)
- RASSF2 (Ras association domain family member 2)
- ARHGAP10 (Rho GTPase activating protein 10)
- AAK1 (AP2 associated kinase 1)
- PRKAG2 (protein kinase AMP-activated non-catalytic subunit gamma 2)
- BMP2K (BMP2 inducible kinase)
- CCNT2 (cyclin T2)
- PRKD2 (protein kinase D2)

Decreased phosphorylation (11):
MAP2K5 AP2M1 NEK2 GEMIN7 NUDT5 NUAK2 CSF1R TMEM115 TMEM94 MED13L CAMK2D

Study: PMID:20222745
